Organism: Mus musculus
Source: Enrichr library MGI Mammalian Phenotype Level 4 2024
Set type: genes associated with a phenotype
Resource: http://www.informatics.jax.org/

Genes (15):
- Areg (amphiregulin)
- BIRC8
- Csn1s1 (casein alpha s1)
- Erbb3 (erb-b2 receptor tyrosine kinase 3)
- Gpat4 (glycerol-3-phosphate acyltransferase 4)
- Mfge8 (milk fat globule EGF and factor V/VIII domain containing)
- Mir31 (microRNA 31)
- Neurl1a (neuralized E3 ubiquitin protein ligase 1A)
- Oas2 (2'-5' oligoadenylate synthetase 2)
- Plgrkt (plasminogen receptor, C-terminal lysine transmembrane protein)
- Sirt1 (sirtuin 1)
- Skil (SKI-like proto-oncogene)
- Slc30a2 (solute carrier family 30 (zinc transporter), member 2)
- Slc30a4 (solute carrier family 30 (zinc transporter), member 4)
- Stat5b (signal transducer and activator of transcription 5B)

Gene set: Hypolactation MP:0013716
